DST
Homo sapiens, miEAA, NPInter mature

microRNAs (72):
- hsa-miR-205-3p
- hsa-miR-133a-3p
- hsa-miR-616-3p
- hsa-miR-3134
- hsa-miR-30d-3p
- hsa-miR-374a-3p
- hsa-miR-125a-3p
- hsa-miR-3163
- hsa-miR-551b-3p
- hsa-miR-98-5p
- hsa-miR-431-3p
- hsa-miR-302a-3p
- hsa-miR-1178-3p
- hsa-miR-508-3p
- hsa-miR-300
- hsa-miR-5195-3p
- hsa-miR-624-3p
- hsa-miR-4251
- hsa-miR-133b
- hsa-miR-331-3p
- hsa-miR-1206
- hsa-miR-217-5p
- hsa-miR-30e-3p
- hsa-miR-145-3p
- hsa-miR-548l
- hsa-miR-587
- hsa-miR-1255a
- hsa-miR-20b-3p
- hsa-miR-6807-3p
- hsa-miR-148a-3p
- hsa-miR-101-3p
- hsa-miR-589-3p
- hsa-miR-143-3p
- hsa-miR-512-3p
- hsa-miR-1279
- hsa-miR-152-3p
- hsa-miR-433-3p
- hsa-miR-410-3p
- hsa-miR-182-3p
- hsa-miR-9-3p
- hsa-miR-374b-3p
- hsa-miR-668-3p
- hsa-miR-218-1-3p
- hsa-miR-1255b-5p
- hsa-miR-483-3p
- hsa-miR-944
- hsa-miR-489-3p
- hsa-miR-539-5p
- hsa-miR-381-3p
- hsa-miR-580-3p
- hsa-miR-615-3p
- hsa-miR-577
- hsa-miR-660-5p
- hsa-miR-493-3p
- hsa-miR-2115-3p
- hsa-miR-369-3p
- hsa-miR-655-3p
- hsa-miR-3145-3p
- hsa-miR-4279
- hsa-miR-32-3p
- hsa-miR-1265
- hsa-miR-4268
- hsa-miR-202-3p
- hsa-miR-3074-3p
- hsa-miR-4500
- hsa-miR-767-3p
- hsa-miR-148b-3p
- hsa-miR-30a-3p
- hsa-miR-4330
- hsa-miR-4458
- hsa-miR-137-3p
- hsa-miR-663b
